Organism: Homo sapiens
Source: Harmonizome dataset TISSUES Experimental Tissue Protein Expression Evidence Scores
Set type: tissue
Association: protein-tissue associations by integrating evidence from experimental studies
Measurement: association by data aggregation

Genes (15):
CALM2, TMSB4XP8, VIM, RPS18, RPL41, NUP210L, UBC, APOD, B2M, S100A10, TMSB4X, RPS23, RPL37A, MGP, TPT1

Set: trigeminal nerve
Either of the fifth pair of cranial nerves, having sensory and motor functions in the face, teeth, mouth, and nasal cavity. (BRENDA Tissue and Enzyme Source Ontology, BTO_0001072)
